Organism: Drosophila melanogaster
Source: FlyEnrichr library GO Biological Process GeneRIF Predicted zscore
Set type: genes predicted for the term from their co-expression with genes already linked to it

Genes (12):
- aurB (aurora B)
- Bub3 (Bub3)
- BubR1 (Bub1-related kinase)
- Caf1-55 (Chromatin assembly factor 1, p55 subunit)
- Chro (Chromator)
- Cpsf100 (Cleavage and polyadenylation specificity factor 100)
- HDAC1 (Histone deacetylase 1)
- Hel25E (Helicase at 25E)
- His2Av (Histone H2A variant)
- pnut (peanut)
- Prp40 (pre-mRNA processing factor 40)
- Uba2 (Ubiquitin-like activating enzyme 2)

Gene set: regulation of heterochromatin assembly (GO:0031445)
